GO term: cell body membrane
Species: Rattus norvegicus
Database: Gene Ontology annotations
Description: The plasma membrane of a cell that bears surface projections such as axons, dendrites, cilia, or flagella, excluding the plasma membrane on cell projections.
Identifier: GO:0044298
Synonyms: cell soma membrane
Parent terms: is a cellular anatomical structure; part of plasma membrane; part of cell body
Child terms with annotated genes: neuronal cell body membrane (37)
Aspect: cellular component
Evidence codes: IDA direct assay; ISO sequence orthology

Genes annotated directly (3):
- P2ry12 (purinergic receptor P2Y12): located in, ISO
- Atp1b2 (ATPase Na+/K+ transporting subunit beta 2): located in, ISO
- Nradd (neurotrophin receptor associated death domain): located in, IDA PMID:12095158

Further genes annotated to more specific terms (37):
Flrt1, Slc6a2, Amigo1, Dab2ip, Rgs8, Cadm2, Adrb2, Piezo2, Gabra5, Kcnc2, Ngfr, Il6st, Hpca, Aqp1, Cx3cr1, Kcnc4, Atp2b1, Kcnc1, Adcy8, Unc5a, Tacr3, Kcnj6, Slc4a8, Kcnb1, Kcne3,
Atp2b2, Cd22, Kcnd2, Reg1a, Kcnc3, Kcnb2, Kcna2, Gria1, Thy1, Insr, Il6r, Gabra6
